# Stattic

Organism: Homo sapiens
Source: Probes & Drugs

Targets (8):
- FFP: biochemical pActivity 4.5
- HIF1A (hypoxia inducible factor 1 subunit alpha): biochemical pActivity 7.37
- KMT2A (lysine methyltransferase 2A): biochemical pActivity 4.65
- MEN1 (menin 1): biochemical pActivity 4.65
- MTOR (mechanistic target of rapamycin kinase): cellular pActivity 5.73
- RORC (RAR related orphan receptor C): biochemical pActivity 5.45
- STAT3 (signal transducer and activator of transcription 3): biochemical pActivity 5.29; cellular pActivity 5.29
- TGR: biochemical pActivity 5.7
